Gene list: ZNF264
Species: Homo sapiens
Database: Enrichr library BioPlex 2017
Set type: proteins that physically interact with the named protein or belong to its complex
Resource: http://bioplex.hms.harvard.edu/

Genes (14):
ZYG11A ZNF460 GOPC LRP2 TRIM28 ERBIN TRIM24 RBM22 STRN4 TRIM39 ZNF805 SORL1 TRIM41 CENPB
